investment cone
Drosophila melanogaster, Gene Ontology annotations

A cytoskeletal part that consists of a microfilament-rich cone that forms round each nucleus in a spermatogenic cyst and translocates the length of the cyst during sperm individualization.

Identifier: GO:0070865
Synonyms: F-actin cone
Parent terms: is a cellular anatomical structure; part of cytoskeleton; part of sperm individualization complex
Aspect: cellular component
Evidence codes: IDA direct assay

Genes annotated directly (6):
- Acam (Androcam): located in, IDA PMID:16790438
- eIF3m (eukaryotic translation initiation factor 3 subunit m): located in, IDA PMID:23913920
- jar (jaguar): located in, IDA PMID:16571671; IDA PMID:16790438; IDA PMID:21853045
- Pif1A (PFTAIRE-interacting factor 1A): part of, IDA PMID:35328431
- Tm1 (Tropomyosin 1): located in, IDA PMID:21126519
- yuri (yuri gagarin): located in, IDA PMID:18477609
